# PMC10311050-mmc2.pdf-63-ZNF423 ZNF423

Organism: Homo sapiens
Source: Enrichr library Rummagene transcription factors
Set type: gene sets mined from supplementary tables of open-access papers
Resource: https://rummagene.com/

Genes (78):
- ABCA4 (ATP binding cassette subfamily A member 4)
- ADAMTS2 (ADAM metallopeptidase with thrombospondin type 1 motif 2)
- AHNAK (AHNAK nucleoprotein)
- ANTKMT (adenine nucleotide translocase lysine methyltransferase)
- ASCL1 (achaete-scute family bHLH transcription factor 1)
- ATP1A1 (ATPase Na+/K+ transporting subunit alpha 1)
- CBX5 (chromobox 5)
- CCND1 (cyclin D1)
- CD63 (CD63 molecule)
- CDC42EP4 (CDC42 effector protein 4)
- CHST15 (carbohydrate sulfotransferase 15)
- CIC (capicua transcriptional repressor)
- CNTN1 (contactin 1)
- CRB2 (crumbs cell polarity complex component 2)
- CSGALNACT1 (chondroitin sulfate N-acetylgalactosaminyltransferase 1)
- CXXC5 (CXXC finger protein 5)
- DCP2 (decapping mRNA 2)
- DDIT4 (DNA damage inducible transcript 4)
- DHX35 (DEAH-box helicase 35)
- DST (dystonin)
- EEIG1 (estrogen-induced osteoclastogenesis regulator 1)
- EGFR (epidermal growth factor receptor)
- EPAS1 (endothelial PAS domain protein 1)
- EYA1 (EYA transcriptional coactivator and phosphatase 1)
- EYA4 (EYA transcriptional coactivator and phosphatase 4)
- FADS2 (fatty acid desaturase 2)
- FAM167A (family with sequence similarity 167 member A)
- FAM184A (family with sequence similarity 184 member A)
- FOXN3 (forkhead box N3)
- GAL (galanin and GMAP prepropeptide)
- GDF6 (growth differentiation factor 6)
- HSD17B1 (hydroxysteroid 17-beta dehydrogenase 1)
- HSP90AB1 (heat shock protein 90 alpha family class B member 1)
- HSP90AB3P (heat shock protein 90 alpha family class B member 3, pseudogene)
- IGF2BP3 (insulin like growth factor 2 mRNA binding protein 3)
- IRF2BP2 (interferon regulatory factor 2 binding protein 2)
- ITPR1 (inositol 1,4,5-trisphosphate receptor type 1)
- JUNB (JunB proto-oncogene, AP-1 transcription factor subunit)
- KDM6B (lysine demethylase 6B)
- LDB1 (LIM domain binding 1)
- LIFR (LIF receptor subunit alpha)
- LRRN3 (leucine rich repeat neuronal 3)
- MBNL2 (muscleblind like splicing regulator 2)
- MC1R (melanocortin 1 receptor)
- MSL1 (MSL complex subunit 1)
- MTA2 (metastasis associated 1 family member 2)
- NAB2 (NGFI-A binding protein 2)
- NAIF1 (nuclear apoptosis inducing factor 1)
- NES (nestin)
- OPRD1 (opioid receptor delta 1)
- PARD3B (par-3 family cell polarity regulator beta)
- PLEKHH3 (pleckstrin homology, MyTH4 and FERM domain containing H3)
- PSAP (prosaposin)
- PXN (paxillin)
- PYGB (glycogen phosphorylase B)
- RAI1 (retinoic acid induced 1)
- RALGDS (ral guanine nucleotide dissociation stimulator)
- RAMP1 (receptor activity modifying protein 1)
- RBFOX2 (RNA binding fox-1 homolog 2)
- RBMS1 (RNA binding motif single stranded interacting protein 1)
- RHOBTB1 (Rho related BTB domain containing 1)
- RNF182 (ring finger protein 182)
- RSPRY1 (ring finger and SPRY domain containing 1)
- SH2D6 (SH2 domain containing 6)
- SHD (Src homology 2 domain containing transforming protein D)
- SMCO4 (single-pass membrane protein with coiled-coil domains 4)
- SPIRE2 (spire type actin nucleation factor 2)
- SYNPO2 (synaptopodin 2)
- SYT1 (synaptotagmin 1)
- TAS1R2 (taste 1 receptor member 2)
- TBX3 (T-box transcription factor 3)
- TNRC18 (trinucleotide repeat containing 18)
- TOM1L2 (target of myb1 like 2 membrane trafficking protein)
- TRIM8 (tripartite motif containing 8)
- UCKL1 (uridine-cytidine kinase 1 like 1)
- ZBTB7B (zinc finger and BTB domain containing 7B)
- ZCCHC3 (zinc finger CCHC-type containing 3)
- ZNF608 (zinc finger protein 608)

Study: PMC10311050
